Lung V2 (HLCA)-ann Level 4-DC2
Homo sapiens, Enrichr library Azimuth 2023

Set type: marker genes of a cell type
Resource: https://azimuth.hubmapconsortium.org/

Genes (9):
HLA-DMA, HLA-DMB, HLA-DPA1, HLA-DPB1, HLA-DQA1, HLA-DQB1, HLA-DRB1, LAPTM5, LST1
